Organism: Homo sapiens
Source: Rat Genome Database disease ontology annotations
Evidence codes: IAGP association of genotype and phenotype

Genes annotated directly (1):
- PTF1A (pancreas associated transcription factor 1a): IAGP from ClinVar; IAGP from OMIM; IAGP from ClinVar PMID:25741868; 1 more

Disease: pancreatic agenesis 2
A pancreatic agenesis that has material basis in homozygous or compound heterozygous mutation in a distal enhancer of the PTF1A gene on chromosome 10p12.
Identifier: DOID:0060988
Synonyms: PAGEN2; PANCREATIC HYPOPLASIA, CONGENITAL 2
Parent terms: is a autosomal recessive disease; is a pancreatic agenesis
